Relations of Saccharomyces cerevisiae GPX2 in curated interaction databases, through Pathway Commons

GPX2 interacts with NAB2 (BioGRID) [PMID 19840948].